filamentous actin
Macaca mulatta, Gene Ontology annotations

A two-stranded helical polymer of the protein actin.

Identifier: GO:0031941
Synonyms: F-actin
Parent terms: is a protein-containing complex; part of actin filament
Aspect: cellular component
Evidence codes: IBA biological aspect of ancestor; IEA electronic annotation; ISS sequence or structural similarity

Genes annotated directly (5):
- APC2 (APC regulator of WNT signaling pathway 2): colocalizes with, IEA
- SPECC1L (sperm antigen with calponin homology and coiled-coil domains 1 like): part of, IEA; IBA
- PDLIM4 (PDZ and LIM domain 4): part of, IBA; IEA
- DPYSL3 (dihydropyrimidinase like 3): part of, ISS
- KPTN (kaptin, actin binding protein): colocalizes with, IEA

Genes annotated directly: part of, IEA (13):
ACTG1, BLOC1S6, CARMIL1, CD2AP, DUSP22, JAM3, MYO18B, MYO1A, MYO1C, MYO3A, MYO6, NCKAP1, RAC3

Genes annotated directly: part of, IBA (8):
PDLIM3, PDLIM7, PDLIM2, LDB3, SPECC1, PDLIM1, TMSB15A, PDLIM5
